microRNA set: LMNB2
Species: Homo sapiens
Database: miEAA, NPInter precursor

microRNAs (4):
- hsa-mir-320a
- hsa-mir-30c-1
- hsa-mir-421
- hsa-mir-137
